THRAP3 (Homo sapiens): relations recorded in curated interaction databases

THRAP3 interacts with AATF (BioGRID) [PMID 31363146]; ABHD12B (IntAct/BioGRID) [PMID 30021884]; ACE2 (BioGRID) [PMID 36057605]; ACIN1 (BioGRID) [PMID 22939629, 35831314]; ACTC1 (BioGRID) [PMID 30890647]; ADGRG2 (HPRD) [PMID 15174051]; ADRA1B (HPRD) [PMID 15174051]; ADSS2 (BioGRID) [PMID 27684187]; AGA (HPRD) [PMID 15174051]; AHCYL1 (BioGRID) [PMID 35831314]; AHSA1 (BioGRID) [PMID 26693507]; AHSG (HPRD) [PMID 15174051]; AKAP8 (BioGRID) [PMID 35831314]; ALB (IntAct/BioGRID/HPRD) [PMID 15174051]; ALKBH3 (BioGRID) [PMID 25944111]; ALYREF (IntAct/BioGRID) [PMID 30833792, 35831314]; AMOTL1 (HPRD) [PMID 16055720]; AMPD3 (HPRD) [PMID 15174051]; ANLN (BioGRID) [PMID 31586073]; AP1M1 (HPRD) [PMID 15174051]; AP4E1 (HPRD) [PMID 15174051]; APBB1 (BioGRID) [PMID 16055720]; APEX1 (BioGRID) [PMID 28986522]; API5 (BioGRID) [PMID 27684187]; APOA1 (HPRD) [PMID 15174051].
THRAP3 interacts with APOA2 (HPRD) [PMID 15174051]; APOA4 (HPRD) [PMID 15174051]; APOBEC3D (IntAct/BioGRID) [PMID 28514442]; APOC1 (HPRD) [PMID 15174051]; APOC2 (HPRD) [PMID 15174051]; APOC3 (HPRD) [PMID 15174051]; APOE (HPRD) [PMID 15174051]; AR (BioGRID) [PMID 35785414]; ARAF (IntAct/BioGRID) [PMID 32707033]; ARID1A (HPRD) [PMID 16055720]; ARL4D (BioGRID) [PMID 35844135]; ARL6IP1 (IntAct/BioGRID) [PMID 30021884]; ARRB1 (IntAct/BioGRID) [PMID 17620599]; ARRB2 (IntAct/BioGRID) [PMID 17620599]; ASB18 (BioGRID) [PMID 24337577]; ASB3 (BioGRID) [PMID 24337577]; ATF1 (BioGRID) [PMID 29884807, 35271311]; ATM (HPRD) [PMID 15174051]; AURKA (BioGRID) [PMID 32989298]; BARD1 (BioGRID) [PMID 22990118]; BBC3 (HPRD) [PMID 15174051]; BCLAF1 (IntAct/BioGRID/HPRD) [PMID 16055720, 18794151, 26344197, 26496610, 33961781]; BIRC3 (BioGRID) [PMID 30948266]; BMI1 (IntAct/BioGRID) [PMID 24457600, 34316702]; BRD4 (BioGRID) [PMID 32416067, 35987950].
THRAP3 interacts with BRD7 (BioGRID) [PMID 30940648]; BTF3 (BioGRID) [PMID 33644029]; BTRC (BioGRID) [PMID 36199071]; C11orf58 (BioGRID) [PMID 35831314]; C1QBP (IntAct/BioGRID) [PMID 28565870, 33961781]; CABLES1 (HPRD) [PMID 15174051]; CAD (HPRD) [PMID 16055720]; CAMKV (IntAct/BioGRID) [PMID 28514442]; CAMTA1 (HPRD) [PMID 15174051]; CAND1 (IntAct/BioGRID) [PMID 21145461]; CASC3 (IntAct/BioGRID) [PMID 20123736, 35831314]; CAV1 (IntAct/BioGRID) [PMID 31980649]; CAVIN1 (BioGRID) [PMID 35831314]; CAVIN2 (BioGRID) [PMID 35831314]; CBX1 (BioGRID) [PMID 20850016]; CC2D1A (BioGRID) [PMID 35831314]; CCNF (BioGRID) [PMID 36114006]; CCP110 (IntAct) [PMID 35709258]; CD2BP2 (BioGRID) [PMID 35271311]; CD9 (BioGRID) [PMID 35831314]; CDC42 (IntAct/BioGRID) [PMID 31980649]; CDC45 (HPRD) [PMID 15174051]; CDC5L (IntAct) [PMID 20467437]; CDCA5 (BioGRID) [PMID 31010829]; CDCP1 (HPRD) [PMID 15174051].
THRAP3 interacts with CDK12 (BioGRID) [PMID 36736316]; CDK7 (IntAct/BioGRID) [PMID 32707033]; CDK8 (BioGRID) [PMID 10198638]; CDKL2 (IntAct/BioGRID) [PMID 32707033]; CEP126 (IntAct/BioGRID) [PMID 30021884]; CEP135 (IntAct) [PMID 35709258]; CEP170 (IntAct) [PMID 35709258]; CEP192 (IntAct) [PMID 35709258]; CEP44 (HPRD) [PMID 15174051]; CEP63 (IntAct) [PMID 35709258]; CFB (HPRD) [PMID 15174051]; CFD (HPRD) [PMID 15174051]; CFDP1 (HPRD) [PMID 16055720]; CFH (HPRD) [PMID 15174051]; CFTR (IntAct) [PMID 29924966]; CHCHD10 (IntAct/BioGRID) [PMID 28514442, 33961781]; CHCHD2 (BioGRID) [PMID 33961781]; CHD3 (BioGRID) [PMID 28977666]; CHD4 (BioGRID) [PMID 28977666]; CHKB (HPRD) [PMID 15174051]; CHMP4B (BioGRID) [PMID 31586073]; CHTF18 (HPRD) [PMID 16055720]; CIC (BioGRID) [PMID 29844126]; CIT (BioGRID) [PMID 31586073]; CLCA2 (HPRD) [PMID 15174051].
THRAP3 interacts with CLEC3B (IntAct/BioGRID) [PMID 17353931]; CLK1 (BioGRID) [PMID 26167880]; CLK2 (IntAct/BioGRID) [PMID 23602568, 28514442, 32707033]; CLK3 (IntAct/BioGRID) [PMID 23602568, 33961781]; CNOT1 (HPRD) [PMID 15174051]; COPS2 (BioGRID) [PMID 35831314]; COQ2 (IntAct/BioGRID) [PMID 29128334]; CORO2A (BioGRID) [PMID 33961781]; COX15 (IntAct/BioGRID) [PMID 29128334]; CPSF1 (HPRD) [PMID 16055720]; CPSF6 (BioGRID/HPRD) [PMID 16055720, 35271311]; CRB1 (HPRD) [PMID 15174051]; CROT (HPRD) [PMID 15174051]; CSNK2A1 (IntAct/BioGRID) [PMID 22113938, 32707033, 36736316]; CSNK2A2 (IntAct/BioGRID) [PMID 23455922, 32707033, 36736316]; CSNK2A3 (BioGRID) [PMID 36736316]; CSNK2B (BioGRID) [PMID 35271311]; CST3 (HPRD) [PMID 15174051]; CTBP1 (IntAct) [PMID 31041561]; CTCF (BioGRID) [PMID 35831314]; CTNNB1 (BioGRID) [PMID 27684187]; CTSL (HPRD) [PMID 15174051]; CUL7 (BioGRID) [PMID 24711643]; CYLD (BioGRID) [PMID 27591049]; DCD (HPRD) [PMID 15174051].
THRAP3 interacts with DCPS (BioGRID) [PMID 29478914]; DDRGK1 (BioGRID) [PMID 32807901]; DDX21 (BioGRID) [PMID 22939629, 35271311]; DDX23 (BioGRID) [PMID 34079125]; DDX39B (BioGRID) [PMID 27684187]; DDX3X (HPRD) [PMID 16055720]; DDX41 (IntAct) [PMID 25920683]; DDX5 (BioGRID) [PMID 22939629]; DDX6 (IntAct) [PMID 26184334]; DEK (BioGRID) [PMID 22939629]; DERL1 (HPRD) [PMID 15174051]; DGKG (HPRD) [PMID 15174051]; DHX30 (HPRD) [PMID 16055720]; DHX40 (BioGRID) [PMID 34079125]; DHX8 (BioGRID) [PMID 34079125]; DHX9 (BioGRID) [PMID 22939629]; DIAPH1 (HPRD) [PMID 16055720]; DICER1 (IntAct/HPRD) [PMID 15174051, 21858095]; DIMT1 (BioGRID) [PMID 27684187]; DLD (IntAct/BioGRID) [PMID 29128334]; DLST (IntAct/BioGRID) [PMID 29128334]; DMD (HPRD) [PMID 15174051]; DNAJA1 (BioGRID) [PMID 35831314]; DOK2 (IntAct/BioGRID) [PMID 31980649]; DOT1L (BioGRID) [PMID 35850772].
THRAP3 interacts with DROSHA (BioGRID) [PMID 24778252]; E2F1 (BIND) [PMID 12808131]; ECI2 (IntAct) [PMID 29426014]; ECT2 (BioGRID) [PMID 31586073]; EEF1A1 (BioGRID) [PMID 22939629]; EEF1D (BioGRID) [PMID 35831314]; EEF1G (BioGRID) [PMID 35831314]; EFTUD2 (BioGRID) [PMID 28515276]; EIF4A3 (IntAct/BioGRID) [PMID 20123736, 23084401, 35831314]; ELK4 (IntAct/BioGRID) [PMID 31980649]; EP300 (BioGRID) [PMID 30110629]; EPRS1 (HPRD) [PMID 16055720]; ERH (BioGRID) [PMID 20360068, 33961781]; ESR1 (IntAct/BioGRID) [PMID 21182205, 33731348]; EWSR1 (BioGRID) [PMID 29884807]; EZH2 (BioGRID) [PMID 24457600]; F2 (HPRD) [PMID 15174051]; F7 (HPRD) [PMID 15174051]; FANCD2 (BioGRID) [PMID 31180492]; FBP1 (BioGRID) [PMID 32041737]; FBXW11 (BioGRID) [PMID 25515538]; FBXW7 (BioGRID) [PMID 33658012]; FGA (HPRD) [PMID 15174051]; FN1 (HPRD) [PMID 15174051]; FOXA1 (BioGRID) [PMID 30572598].
THRAP3 interacts with FOXK2 (IntAct/BioGRID) [PMID 25609649]; FOXL2 (IntAct/BioGRID) [PMID 25609649]; FUS (IntAct/BioGRID) [PMID 27460707, 29884807, 35271311]; GABBR1 (HPRD) [PMID 15174051]; GAN (BioGRID) [PMID 26460568]; GARIN5B (HPRD) [PMID 15174051]; GATA4 (BioGRID) [PMID 35182466]; GCN1 (HPRD) [PMID 15174051]; GFAP (HPRD) [PMID 15174051]; GJC2 (HPRD) [PMID 15174051]; GLDC (BioGRID) [PMID 34244482]; GLE1 (BioGRID) [PMID 32460013]; GORAB (IntAct/BioGRID) [PMID 30021884]; GPS1 (BioGRID) [PMID 35831314]; GRAP2 (HPRD) [PMID 15174051]; GRB2 (IntAct) [PMID 12577067]; GRWD1 (BioGRID) [PMID 29991511]; GSK3A (BioGRID) [PMID 27684187]; GSN (HPRD) [PMID 15174051]; GSPT2 (BioGRID) [PMID 33961781]; GTF2H3 (IntAct/BioGRID) [PMID 30021884]; H1-1 (IntAct/BioGRID) [PMID 30021884]; H2AC14 (BioGRID) [PMID 35831314]; H2AZ1 (BioGRID) [PMID 35271311]; H3-3A (BioGRID) [PMID 17403666, 35831314].
THRAP3 interacts with H3-3B (BioGRID) [PMID 17403666, 35831314]; H3C1 (BioGRID) [PMID 26527279]; H3C10 (BioGRID) [PMID 26527279]; H3C11 (BioGRID) [PMID 26527279]; H3C12 (BioGRID) [PMID 26527279]; H3C2 (BioGRID) [PMID 26527279]; H3C3 (BioGRID) [PMID 26527279]; H3C4 (BioGRID) [PMID 26527279]; H3C6 (BioGRID) [PMID 26527279]; H3C7 (BioGRID) [PMID 26527279]; H3C8 (BioGRID) [PMID 26527279]; H4C1 (BioGRID) [PMID 30804502]; H4C11 (BioGRID) [PMID 30804502]; H4C12 (BioGRID) [PMID 30804502]; H4C13 (BioGRID) [PMID 30804502]; H4C14 (BioGRID) [PMID 30804502]; H4C15 (BioGRID) [PMID 30804502]; H4C16 (BioGRID) [PMID 30804502]; H4C2 (BioGRID) [PMID 30804502]; H4C3 (BioGRID) [PMID 30804502]; H4C4 (BioGRID) [PMID 30804502]; H4C5 (BioGRID) [PMID 30804502]; H4C6 (BioGRID) [PMID 30804502]; H4C8 (BioGRID) [PMID 30804502]; H4C9 (BioGRID) [PMID 30804502].
THRAP3 interacts with HADHB (BioGRID) [PMID 35831314]; HDAC11 (IntAct/BioGRID) [PMID 23752268]; HDAC4 (BioGRID) [PMID 27684187]; HDLBP (BioGRID) [PMID 36244648]; HEXIM1 (BioGRID) [PMID 29845934]; HMGA1 (BioGRID) [PMID 35271311]; HMGB1 (IntAct/BioGRID) [PMID 29721183]; HNF1B (BioGRID) [PMID 27684187]; HNF4A (BIND) [PMID 14988562]; HNRNPC (BioGRID) [PMID 33961781]; HNRNPCL1 (BioGRID) [PMID 33961781]; HNRNPK (HPRD) [PMID 16055720]; HNRNPL (BioGRID/HPRD) [PMID 16055720, 28611215]; HNRNPM (BioGRID) [PMID 22939629]; HNRNPU (BioGRID/HPRD) [PMID 16055720, 22939629]; HP (HPRD) [PMID 15174051]; HPX (HPRD) [PMID 15174051]; HSF1 (BioGRID) [PMID 36339263]; HSPA1A (BioGRID) [PMID 32687490]; HSPA1B (BioGRID) [PMID 32687490]; HSPA7 (BioGRID) [PMID 32687490]; HSPA8 (BioGRID) [PMID 32687490]; IGDCC4 (HPRD) [PMID 15174051]; IGHG1 (HPRD) [PMID 15174051]; IGKC (HPRD) [PMID 15174051].
THRAP3 interacts with IK (BioGRID) [PMID 22939629]; IQGAP1 (BioGRID) [PMID 35831314]; ISG15 (BioGRID) [PMID 33024031]; ITGA2 (HPRD) [PMID 15174051]; ITGB5 (HPRD) [PMID 15174051]; ITIH1 (HPRD) [PMID 15174051]; IVNS1ABP (BioGRID) [PMID 23825951]; JARID2 (HPRD) [PMID 15174051]; KCNMA1 (HPRD) [PMID 15174051]; KIF14 (BioGRID) [PMID 31586073]; KIF20A (BioGRID) [PMID 31586073]; KIF23 (BioGRID) [PMID 31586073]; KIFBP (BioGRID) [PMID 35831314]; KLK3 (HPRD) [PMID 15174051]; KPNA3 (BioGRID) [PMID 35831314]; KPNB1 (BioGRID) [PMID 35831314]; KRAS (BioGRID) [PMID 27684187]; KRT1 (HPRD) [PMID 15174051]; KRT10 (HPRD) [PMID 15174051]; KRT13 (HPRD) [PMID 15174051]; KRT14 (HPRD) [PMID 15174051]; KRT16 (HPRD) [PMID 15174051]; KRT5 (HPRD) [PMID 15174051]; KRT6A (HPRD) [PMID 15174051]; KRT6B (HPRD) [PMID 15174051].
THRAP3 interacts with KRT9 (HPRD) [PMID 15174051]; L1TD1 (IntAct) [PMID 25702638]; LARP7 (BioGRID) [PMID 29845934]; LAT (HPRD) [PMID 15174051]; LDB3 (HPRD) [PMID 15174051]; LGR4 (BioGRID) [PMID 24639526]; LLGL2 (IntAct/BioGRID) [PMID 28514442]; LMNA (BioGRID) [PMID 22412018]; LMNB1 (BioGRID) [PMID 35271311]; LMOD1 (IntAct/BioGRID) [PMID 30021884]; LOXL2 (BioGRID) [PMID 31409639]; LRRFIP1 (BioGRID) [PMID 35831314]; LRRK2 (IntAct) [PMID 31046837]; LUC7L (BioGRID) [PMID 26186194]; LUC7L2 (IntAct/BioGRID) [PMID 26186194, 28514442, 33961781, 35831314]; LUZP4 (BioGRID) [PMID 25662211]; LXN (IntAct/BioGRID) [PMID 17353931]; LYN (IntAct/BioGRID) [PMID 31980649]; MACROH2A1 (BioGRID) [PMID 35831314]; MADD (IntAct/BioGRID) [PMID 30021884]; MAGOH (IntAct/BioGRID) [PMID 23084401]; MAGOHB (BioGRID) [PMID 35831314]; MAP1B (BioGRID) [PMID 35831314]; MAP2K5 (IntAct/BioGRID) [PMID 32707033]; MAP4K1 (IntAct/BioGRID) [PMID 32707033].
THRAP3 interacts with MAPT (IntAct) [PMID 26269332, 35063084]; MARK3 (IntAct/BioGRID) [PMID 32707033]; MATN2 (BioGRID) [PMID 27684187]; MATR3 (BioGRID) [PMID 29511296]; MAU2 (BioGRID) [PMID 31010829]; MAX (BIND/BioGRID) [PMID 12808131, 35831314]; MCM5 (BioGRID) [PMID 25963833]; MCM7 (IntAct) [PMID 23764002]; MDC1 (BioGRID) [PMID 22990118]; MED1 (IntAct/BioGRID) [PMID 9653119, 35831314]; MED12 (BioGRID) [PMID 27684187]; MED20 (BioGRID) [PMID 35831314]; MED24 (IntAct) [PMID 9653119]; MED4 (IntAct/BioGRID) [PMID 25281560]; MEN1 (BioGRID) [PMID 35850772]; MEPCE (BioGRID) [PMID 33961781]; MERTK (HPRD) [PMID 16055720]; METTL14 (IntAct/BioGRID) [PMID 29507755]; METTL3 (IntAct/BioGRID) [PMID 29507755]; MIA2 (HPRD) [PMID 15174051]; MKRN1 (BioGRID) [PMID 32460013]; MKRN2 (BioGRID) [PMID 32460013, 33961781]; MKRN3 (BioGRID) [PMID 32460013]; MTA3 (IntAct) [PMID 26028330]; MYC (BIND/BioGRID) [PMID 12808131, 29467282, 35013218, 36424410].
THRAP3 interacts with MYCN (BioGRID) [PMID 35013218]; MYL4 (HPRD) [PMID 15174051]; MYO10 (BioGRID) [PMID 36861887]; MYO1E (BioGRID) [PMID 35831314]; MYZAP (HPRD) [PMID 16055720]; NBEAL2 (IntAct) [PMID 29187380]; NCBP1 (IntAct) [PMID 32960270]; NCBP2 (IntAct) [PMID 32960270]; NCBP3 (IntAct) [PMID 32960270]; NCL (BioGRID) [PMID 35831314]; NCOA3 (HPRD) [PMID 15174051]; NCSTN (BioGRID) [PMID 22939629]; NEDD4 (BioGRID/HPRD) [PMID 16055720]; NEK2 (BioGRID) [PMID 29863498]; NIPBL (BioGRID) [PMID 31010829]; NKAPD1 (IntAct/BioGRID) [PMID 28514442, 33961781]; NKX2-1 (BioGRID) [PMID 28192407]; NLRC4 (HPRD) [PMID 15174051]; NPHS1 (HPRD) [PMID 15174051]; NR2C2 (BioGRID) [PMID 30463901]; NR3C1 (IntAct) [PMID 20195357]; NSD2 (BioGRID) [PMID 24923560]; NT5C2 (BioGRID) [PMID 35831314]; NTRK1 (BioGRID) [PMID 25921289]; NUDCD2 (BioGRID) [PMID 32665550].
THRAP3 interacts with NUDT12 (BioGRID) [PMID 33961781]; NUDT21 (HPRD) [PMID 16055720]; NUPR1 (BioGRID) [PMID 32780723]; NXF1 (IntAct) [PMID 18596238, 20123736]; OBSL1 (BioGRID/HPRD) [PMID 15174051, 24711643]; ODF2 (IntAct) [PMID 35709258]; OGT (BioGRID) [PMID 32994395]; OR2T6 (HPRD) [PMID 15174051]; OR3A2 (HPRD) [PMID 15174051]; OR8D2 (HPRD) [PMID 15174051]; OVOL2 (BioGRID) [PMID 35896951]; PAGE4 (BioGRID) [PMID 32698014]; PALB2 (HPRD) [PMID 15174051]; PAN2 (BioGRID) [PMID 23398456]; PARK7 (IntAct/BioGRID) [PMID 29128334]; PARP1 (BioGRID) [PMID 16204234]; PAXIP1 (BioGRID) [PMID 22990118]; PCBP1 (BioGRID) [PMID 27684187]; PCDH1 (HPRD) [PMID 15174051]; PCED1B (HPRD) [PMID 15174051]; PDE4B (HPRD) [PMID 15174051]; PDHA1 (IntAct/BioGRID) [PMID 29128334]; PDK1 (IntAct/BioGRID) [PMID 32707033]; PDK4 (IntAct/BioGRID) [PMID 30021884]; PDS5A (BioGRID) [PMID 31010829].
THRAP3 interacts with PDZD8 (BioGRID) [PMID 35271311]; PDZRN4 (HPRD) [PMID 15174051]; PEG3 (HPRD) [PMID 15174051]; PF4V1 (HPRD) [PMID 15174051]; PFKP (BioGRID) [PMID 35831314]; PHAX (BioGRID) [PMID 35831314]; PHGDH (BioGRID) [PMID 22939629]; PHRF1 (BioGRID) [PMID 32460013]; PIN1 (BioGRID/HPRD) [PMID 16055720]; PINK1 (BioGRID) [PMID 31300519]; PLA2G4F (HPRD) [PMID 15174051]; PLAG1 (HPRD) [PMID 15174051]; PLEC (IntAct/BioGRID) [PMID 30021884]; PLEKHA4 (BioGRID) [PMID 31091453]; PLK2 (IntAct/BioGRID) [PMID 26496610]; PNN (IntAct/BioGRID) [PMID 18794151, 28514442, 33961781]; POC5 (IntAct) [PMID 35709258]; POLR2A (HPRD) [PMID 16055720]; POLR2B (HPRD) [PMID 16055720]; POLR2C (HPRD) [PMID 16055720]; POLR2E (HPRD) [PMID 16055720]; POLR2M (HPRD) [PMID 16055720]; POLR3A (HPRD) [PMID 16055720]; POT1 (BioGRID) [PMID 20811636]; POU6F2 (HPRD) [PMID 15174051].
THRAP3 interacts with PPBP (HPRD) [PMID 15174051]; PPHLN1 (BioGRID) [PMID 33961781]; PPIG (BioGRID) [PMID 33961781]; PPM1G (BioGRID) [PMID 35831314]; PPP1CC (BioGRID) [PMID 30344098]; PPP6R3 (BioGRID) [PMID 35831314]; PRC1 (BioGRID) [PMID 31586073]; PRG4 (HPRD) [PMID 15174051]; PRKCE (IntAct/BioGRID) [PMID 31980649]; PRKN (BioGRID) [PMID 35256949]; PRMT1 (BioGRID) [PMID 34728620]; PRMT8 (IntAct/BioGRID) [PMID 26186194, 28514442, 33961781]; PRP4K (BioGRID) [PMID 35271311]; PRPF3 (BioGRID) [PMID 22939629]; PRPF6 (BioGRID) [PMID 22939629]; PRPF8 (HPRD) [PMID 16055720]; PRSS3 (HPRD) [PMID 15174051]; PSAP (BioGRID) [PMID 22939629]; PSIP1 (BioGRID) [PMID 22939629]; PSME3 (BioGRID) [PMID 29934401]; PTTG1IP (BioGRID) [PMID 35831314]; PUF60 (BioGRID) [PMID 26344197, 33961781]; PWWP3B (IntAct/BioGRID) [PMID 30021884]; PYM1 (BioGRID) [PMID 35831314]; QTRT2 (HPRD) [PMID 15174051].
THRAP3 interacts with RAB5A (IntAct/BioGRID) [PMID 31980649]; RAD18 (BioGRID) [PMID 31076518]; RAF1 (BioGRID) [PMID 36244648]; RANBP2 (HPRD) [PMID 15174051]; RANBP3 (HPRD) [PMID 15174051]; RAPGEF2 (HPRD) [PMID 16055720]; RARA (IntAct) [PMID 25303530]; RBBP4 (BioGRID) [PMID 35831314]; RBBP6 (BioGRID) [PMID 32460013]; RBBP7 (BioGRID) [PMID 35831314]; RBM14 (BioGRID) [PMID 22939629]; RBM33 (BioGRID) [PMID 35271311]; RBM39 (BioGRID) [PMID 28302793, 35271311, 35831314]; RBM42 (BioGRID) [PMID 35271311]; RBM45 (IntAct/BioGRID) [PMID 26979993]; RBM6 (BioGRID) [PMID 35271311]; RBM8A (IntAct/BioGRID) [PMID 20123736, 35271311, 35831314]; RBMX (BioGRID) [PMID 35271311]; RC3H1 (BioGRID) [PMID 30209976]; RC3H2 (BioGRID) [PMID 30209976]; REEP5 (BioGRID) [PMID 35831314]; RESF1 (HPRD) [PMID 15174051]; RHBDD1 (BioGRID) [PMID 31177093]; RICTOR (BioGRID) [PMID 35973513]; RIPK1 (IntAct/BioGRID) [PMID 31980649].
THRAP3 interacts with RIPK4 (IntAct/BioGRID) [PMID 32707033]; RLF (HPRD) [PMID 15174051]; RNF113A (BioGRID) [PMID 35819319]; RNF2 (BioGRID) [PMID 24457600]; RNF31 (BioGRID) [PMID 27545878]; RNF4 (BioGRID) [PMID 29180619]; RNF40 (BioGRID) [PMID 35271311]; RNPS1 (IntAct/BioGRID) [PMID 17353931, 20123736, 26344197]; RPAP2 (HPRD) [PMID 16055720]; RPAP3 (HPRD) [PMID 16055720]; RPL11 (BioGRID) [PMID 35831314]; RPS19 (BioGRID) [PMID 26344197]; RPS3A (BioGRID/HPRD) [PMID 16055720, 35831314]; RRP15 (BioGRID) [PMID 35831314]; RUNX1T1 (IntAct/BioGRID) [PMID 17353931]; RYR2 (HPRD) [PMID 15174051]; S100A9 (BioGRID) [PMID 22939629]; SACS (HPRD) [PMID 15174051]; SAP18 (BioGRID) [PMID 22939629, 35831314]; SART1 (BioGRID) [PMID 22939629]; SART3 (BioGRID) [PMID 24984263]; SCAF1 (HPRD) [PMID 15174051]; SCARB2 (IntAct/BioGRID) [PMID 30833792]; SCN5A (HPRD) [PMID 15174051]; SCYL1 (IntAct/BioGRID) [PMID 32707033].
THRAP3 interacts with SEC61B (HPRD) [PMID 15174051]; SEMA6C (HPRD) [PMID 15174051]; SERPING1 (HPRD) [PMID 15174051]; SETX (HPRD) [PMID 15174051]; SF3A1 (BioGRID) [PMID 22939629, 35271311]; SF3A2 (BioGRID) [PMID 35271311]; SF3B1 (BioGRID) [PMID 35271311]; SF3B2 (BioGRID) [PMID 22939629]; SF3B3 (BioGRID) [PMID 22939629]; SF3B6 (BioGRID) [PMID 22939629]; SFPQ (IntAct/BioGRID) [PMID 20932480, 22939629]; SGO2 (HPRD) [PMID 15174051]; SH3BP5 (HPRD) [PMID 15174051]; SH3GL3 (IntAct/BioGRID) [PMID 31980649]; SHANK3 (IntAct/BioGRID) [PMID 21653829]; SKA3 (BioGRID) [PMID 33106477]; SLA2 (HPRD) [PMID 15174051]; SLC1A5 (HPRD) [PMID 15174051]; SLC25A13 (HPRD) [PMID 15174051]; SLC9A8 (HPRD) [PMID 15174051]; SMARCC1 (HPRD) [PMID 16055720]; SMC1A (BioGRID) [PMID 31010829]; SMC3 (BioGRID) [PMID 31010829]; SMC5 (IntAct) [PMID 36373674]; SMG6 (BioGRID) [PMID 35831314].
THRAP3 interacts with SMN1 (IntAct/BioGRID) [PMID 19928837]; SMN2 (IntAct/BioGRID) [PMID 19928837]; SMURF1 (BioGRID) [PMID 23184937]; SNAI1 (BioGRID) [PMID 29331416]; SNIP1 (IntAct/BioGRID) [PMID 18794151, 26186194, 28514442, 30404004, 33961781]; SNRNP200 (BioGRID) [PMID 35831314]; SNRNP70 (IntAct/BioGRID) [PMID 28514442, 29802200, 33961781]; SNRPA (BioGRID) [PMID 35271311]; SNRPA1 (BioGRID) [PMID 22939629]; SNRPB (BioGRID) [PMID 35271311]; SNRPB2 (BioGRID) [PMID 35271311]; SNRPC (BioGRID) [PMID 33961781, 35271311]; SNRPD2 (BioGRID) [PMID 35271311]; SNRPF (BioGRID) [PMID 35271311]; SNW1 (IntAct) [PMID 18794151, 20467437]; SOCS1 (BioGRID) [PMID 29991678]; SORBS3 (HPRD) [PMID 15174051]; SOX2 (BioGRID) [PMID 21280222]; SPAST (HPRD) [PMID 15174051]; SPATA31A7 (HPRD) [PMID 15174051]; SPDL1 (BioGRID) [PMID 30258100]; SPIN1 (BioGRID) [PMID 26186194]; SREK1 (BioGRID/HPRD) [PMID 14559993]; SRPK1 (IntAct/BioGRID) [PMID 23602568]; SRPK2 (IntAct/BioGRID) [PMID 23602568, 32707033].
THRAP3 interacts with SRPK3 (BioGRID) [PMID 23602568]; SRRM1 (IntAct/HPRD) [PMID 16055720, 20123736]; SRRM2 (HPRD) [PMID 16055720]; SRSF1 (BioGRID) [PMID 33961781, 35831314]; SRSF11 (BioGRID) [PMID 22939629]; SRSF3 (BioGRID) [PMID 33961781]; SRSF4 (BioGRID) [PMID 33961781]; SRSF6 (BioGRID) [PMID 33961781]; SRSF7 (BioGRID/HPRD) [PMID 16055720, 33961781, 35831314]; SRSF8 (BioGRID) [PMID 33961781]; SSRP1 (BioGRID) [PMID 26344197, 35271311]; ST13 (HPRD) [PMID 15174051]; STAG2 (BioGRID) [PMID 31010829]; STAU1 (BioGRID) [PMID 30948266, 36232890]; SUPT5H (BioGRID) [PMID 35271311]; SUZ12 (BioGRID) [PMID 24457600]; TAF1 (BIND) [PMID 12808131]; TAF15 (BioGRID) [PMID 29884807]; TASOR2 (BioGRID) [PMID 33961781]; TBCK (IntAct/BioGRID) [PMID 32707033]; TCERG1 (IntAct) [PMID 20123736]; TCOF1 (BioGRID) [PMID 35831314]; TERF2 (BioGRID) [PMID 20811636]; TES (BioGRID) [PMID 28378594]; TGFB1 (BioGRID) [PMID 27684187].
THRAP3 interacts with THOC1 (IntAct/BioGRID) [PMID 26496610]; THRA (BioGRID) [PMID 8710870]; TIAM1 (HPRD) [PMID 15174051]; TIPARP (BioGRID) [PMID 35439318]; TLN2 (HPRD) [PMID 15174051]; TMEM115 (HPRD) [PMID 15174051]; TNFRSF13B (IntAct/BioGRID) [PMID 28514442]; TNIP2 (BioGRID) [PMID 27609421]; TNPO1 (BioGRID) [PMID 35831314]; TNPO2 (BioGRID) [PMID 35831314]; TOP1 (BioGRID) [PMID 35271311]; TP53 (BioGRID) [PMID 25144556, 32807901]; TRA2A (IntAct/BioGRID) [PMID 26186194, 28514442]; TRAF6 (IntAct) [PMID 17353931]; TRAPPC11 (HPRD) [PMID 15174051]; TRIB2 (IntAct/BioGRID) [PMID 32707033]; TRIM25 (BioGRID) [PMID 29117863]; TRIM31 (BioGRID) [PMID 34650049]; TRIM33 (BioGRID) [PMID 36261009]; TRIM67 (BioGRID) [PMID 36215168]; TRIP4 (BioGRID) [PMID 27684187]; TRIP6 (IntAct/BioGRID) [PMID 17353931]; TRMT10C (BioGRID) [PMID 35831314]; TSC22D1 (HPRD) [PMID 15174051]; TSSK6 (IntAct/BioGRID) [PMID 32707033].
THRAP3 interacts with TTN (HPRD) [PMID 15174051]; TTPAL (HPRD) [PMID 15174051]; TTR (HPRD) [PMID 15174051]; TUBB4B (BioGRID) [PMID 35831314]; TXN (IntAct) [PMID 34237247]; U2AF2 (IntAct/BioGRID) [PMID 26641092, 28514442]; UBE2A (BioGRID) [PMID 28031328]; UBE2I (BioGRID) [PMID 34133714]; UBE2O (BioGRID) [PMID 36273042]; UFL1 (BioGRID) [PMID 32807901]; UPF1 (BioGRID) [PMID 35831314]; UPF2 (BioGRID) [PMID 35831314]; UPF3B (IntAct/BioGRID) [PMID 20123736, 35831314]; URI1 (HPRD) [PMID 16055720]; USP11 (BioGRID) [PMID 33567341]; USP7 (BioGRID) [PMID 36243803]; VCP (BioGRID) [PMID 35831314]; VDAC1 (IntAct/BioGRID) [PMID 29128334]; VDR (BioGRID) [PMID 10198638]; WBP2 (HPRD) [PMID 16055720]; WDR5 (BioGRID) [PMID 33022573]; WEE2-AS1 (BioGRID) [PMID 36123327]; WWOX (BioGRID) [PMID 24550385]; WWP1 (BioGRID) [PMID 35264565]; WWP2 (BioGRID) [PMID 31048545].
THRAP3 interacts with XPO1 (BioGRID) [PMID 26673895]; XRCC4 (BioGRID) [PMID 35831314]; XRCC6 (BioGRID) [PMID 30585729]; YBX1 (HPRD) [PMID 16055720]; YBX3 (BioGRID) [PMID 35831314]; YWHAG (IntAct/BioGRID/HPRD) [PMID 15324660, 17353931]; ZBTB18 (IntAct) [PMID 35800763]; ZBTB2 (BioGRID) [PMID 33301849]; ZC3H14 (BioGRID) [PMID 33961781]; ZC3H18 (IntAct/BioGRID) [PMID 29298432]; ZFP36L2 (BioGRID) [PMID 29449217]; ZNF232 (HPRD) [PMID 15174051]; ZNF292 (HPRD) [PMID 15174051]; ZPBP (HPRD) [PMID 16055720]; ZRANB1 (BioGRID) [PMID 35944360].
THRAP3 is in a complex with BCLAF1 (IntAct) [PMID 14681455, 18794151]; CCNC (CORUM) [PMID 10198638, 10882111]; CDK8 (CORUM) [PMID 10198638, 10882111]; MED1 (CORUM) [PMID 8710870, 10198638, 10882111]; MED10 (CORUM) [PMID 10198638, 10882111]; MED12 (CORUM) [PMID 8710870, 10198638, 10882111]; MED13 (CORUM) [PMID 10198638, 10882111]; MED14 (CORUM) [PMID 8710870, 10198638, 10882111]; MED16 (CORUM) [PMID 8710870, 10198638, 10882111]; MED17 (CORUM) [PMID 8710870, 10198638, 10882111]; MED20 (CORUM) [PMID 10882111]; MED21 (CORUM) [PMID 10198638, 10882111]; MED24 (CORUM) [PMID 8710870, 10198638, 10882111]; MED27 (CORUM) [PMID 10198638, 10882111]; MED31 (CORUM) [PMID 10198638, 10882111]; MED4 (CORUM) [PMID 10198638]; MED6 (CORUM) [PMID 10198638, 10882111]; MED7 (CORUM) [PMID 10882111]; PNN (IntAct) [PMID 14681455, 18794151]; SNIP1 (IntAct) [PMID 14681455, 18794151]; SNW1 (IntAct) [PMID 14681455, 18794151]; THRA (CORUM) [PMID 8710870, 10198638].